Curated Gene Ontology annotations of one organism
Evidence codes: ISS sequence or structural similarity

cytoplasm (cellular component, GO:0005737)
- gyrB (DNA gyrase subunit B): located in, ISS

Organism: Cytophaga hutchinsonii
